Organism: Xenopus tropicalis
Source: Gene Ontology annotations
Aspect: biological process
Evidence codes: IBA biological aspect of ancestor; IEA electronic annotation

Genes annotated directly (1):
- btla (B and T lymphocyte associated): acts upstream of or within, IEA | involved in, IBA

Genes annotated directly: involved in, IBA (4):
- cd40 (CD40 molecule, TNF receptor superfamily member 5)
- vav1 (vav guanine nucleotide exchange factor 1)
- vav2 (vav guanine nucleotide exchange factor 2)
- vav3 (vav guanine nucleotide exchange factor 3)

Further genes annotated to more specific terms (105):
- abl1 (ABL proto-oncogene 1, non-receptor tyrosine kinase)
- btk (Bruton tyrosine kinase)
- btn1a1l (butyrophilin subfamily 1 member A1 like)
- btn2a2 (butyrophilin subfamily 2 member A2)
- btnl10.2 (prov) (butyrophilin like 10 gene 2 (provisional))
- btnl2 (butyrophilin like 2)
- btnl8 (butyrophilin like 8)
- c3ar1 (complement C3a receptor 1)
- c5ar1 (complement C5a receptor 1)
- cd247 (CD247 molecule)
- cd276 (CD276 molecule)
- cd28 (CD28 molecule)
- cd79a (CD79a molecule)
- cd79b (CD79b molecule)
- cmklr1 (chemerin chemokine-like receptor 1)
- cmklr2 (chemerin chemokine-like receptor 2)
- ctla4 (cytotoxic T-lymphocyte associated protein 4)
- ecsit (ECSIT signalling integrator)
- fcer1g (Fc epsilon receptor Ig)
- fpr3 (formyl peptide receptor 3)
- fyb1 (FYN binding protein 1)
- fyb2 (FYN binding protein 2)
- fyn (FYN proto-oncogene, Src family tyrosine kinase)
- icoslg (inducible T cell costimulator ligand)
- itk (IL2-inducible T cell kinase)
- kit (KIT proto-oncogene receptor tyrosine kinase)
- klhl6 (kelch like family member 6)
- lck (LCK proto-oncogene, Src family tyrosine kinase)
- lime1 (Lck interacting transmembrane adaptor 1)
- LOC100144947
- LOC100485074 (butyrophilin subfamily 3 member A2)
- LOC100485233 (putative selection and upkeep of intraepithelial T-cells protein 1 homolog)
- LOC100486763 (butyrophilin subfamily 3 member A2)
- LOC100489117
- LOC100489149 (chemokine-like receptor 1)
- LOC100490494 (N-formyl peptide receptor 2)
- LOC100490602 (natural cytotoxicity triggering receptor 3)
- LOC100491170 (C3a anaphylatoxin chemotactic receptor)
- LOC100491339 (chemokine-like receptor 1)
- LOC100491504 (chemokine-like receptor 1)
- LOC100491693 (uncharacterized LOC100491693)
- LOC100492877 (butyrophilin subfamily 2 member A2)
- LOC100494525 (butyrophilin-like protein 10)
- LOC100495215 (selection and upkeep of intraepithelial T-cells protein 2-like)
- LOC100495695 (butyrophilin-like protein 8)
- LOC100496169 (selection and upkeep of intraepithelial T-cells protein 6)
- LOC100496798 (butyrophilin subfamily 1 member A1)
- LOC100496876 (selection and upkeep of intraepithelial T-cells protein 2)
- LOC100497039 (selection and upkeep of intraepithelial T-cells protein 2)
- LOC100497195 (selection and upkeep of intraepithelial T-cells protein 2)
- LOC101731430 (selection and upkeep of intraepithelial T-cells protein 2-like)
- LOC101731445 (butyrophilin-like protein 10)
- LOC101731906 (C3a anaphylatoxin chemotactic receptor)
- LOC101732071 (N-formyl peptide receptor 2)
- LOC101732679 (selection and upkeep of intraepithelial T-cells protein 2)
- LOC101732960 (chemokine-like receptor 1)
- LOC101733331 (butyrophilin subfamily 3 member A2)
- LOC101733514 (selection and upkeep of intraepithelial T-cells protein 1)
- LOC101733573 (butyrophilin subfamily 3 member A2)
- LOC101733623 (selection and upkeep of intraepithelial T-cells protein 2)
- LOC105945166 (selection and upkeep of intraepithelial T-cells protein 1)
- LOC108644855 (butyrophilin-like protein 2)
- LOC108648060 (chemokine-like receptor 1)
- LOC108648117 (N-formyl peptide receptor 2)
- LOC116406483 (butyrophilin subfamily 3 member A2-like)
- LOC116406665 (selection and upkeep of intraepithelial T-cells protein 2-like)
- LOC116406856 (myelin-oligodendrocyte glycoprotein-like)
- LOC116406861
- LOC116407925 (chemokine-like receptor 1)
- LOC116407926 (N-formyl peptide receptor 3-like)
- LOC116407993 (C3a anaphylatoxin chemotactic receptor-like)
- LOC116408072 (C3a anaphylatoxin chemotactic receptor-like)
- LOC116409470
- LOC116410504 (natural cytotoxicity triggering receptor 3-like)
- LOC116410505 (natural cytotoxicity triggering receptor 3-like)
- LOC116410507 (natural cytotoxicity triggering receptor 3-like)
- LOC116410508 (uncharacterized LOC116410508)
- LOC116410509 (natural cytotoxicity triggering receptor 3-like)
- LOC116412268 (C3a anaphylatoxin chemotactic receptor-like)
- LOC116412269 (N-formyl peptide receptor 2-like)
- LOC116412271 (probable G-protein coupled receptor 33)
- LOC116412382 (C3a anaphylatoxin chemotactic receptor-like)
- LOC116412385 (chemokine-like receptor 1)
- LOC116412386 (probable G-protein coupled receptor 33)
- LOC116412387 (probable G-protein coupled receptor 33)
- ltb4r (leukotriene B4 receptor)
- lyn (LYN proto-oncogene, Src family tyrosine kinase)
- malt1 (MALT1 paracaspase)
- MGC147231 (uncharacterized protein MGC147231)
- mog (myelin-oligodendrocyte glycoprotein-like)
- myd88 (myeloid differentiation primary response 88)
- ncr3 (natural cytotoxicity triggering receptor 3)
- pram1 (PML-RARA regulated adaptor molecule 1)
- prkcb (protein kinase C beta)
- ptpn22 (protein tyrosine phosphatase non-receptor type 22)
- ripk2 (receptor interacting serine/threonine kinase 2)
- sh2b2 (SH2B adaptor protein 2)
- syk (spleen tyrosine kinase)
- tec (tec protein tyrosine kinase)
- themis (thymocyte selection associated)
- themis2 (thymocyte selection associated family member 2)
- tirap (toll-interleukin 1 receptor (TIR) domain containing adaptor protein)
- tnip2 (TNFAIP3 interacting protein 2)
- vtcn1 (V-set domain containing T cell activation inhibitor 1 gene 1)
- XB5949738 (uncharacterized XB5949738)

GO term: immune response-regulating cell surface receptor signaling pathway
The series of molecular signals initiated by an extracellular ligand binding to a receptor on the surface of the target cell capable of activating, perpetuating, or inhibiting an immune response.
Identifier: GO:0002768
Synonyms: immune response-regulating cell surface receptor signalling pathway
Parent terms: is a immune response-regulating signaling pathway; is a cell surface receptor signaling pathway
Child terms with annotated genes: immune response-activating cell surface receptor signaling pathway (103); Fc receptor signaling pathway (2)
